Gene list: kir3dl1
Organism: Homo sapiens
Source: Harmonizome dataset GeneRIF Biological Term Annotations
Set type: biological term
Association: gene-biological term associations from literature-supported statements describing functions of genes
Measurement: association by literature curation
killer cell immunoglobulin-like receptor, three domains, long cytoplasmic tail, 1. Killer cell immunoglobulin-like receptors (KIRs) are transmembrane glycoproteins expressed by natural killer cells and subsets of T cells. The KIR genes are polymorphic and highly homologous and they are found in a cluster on chromosome 19q13.4 within the 1 Mb leukocyte receptor complex (LRC). The gene content of the KIR gene cluster varies among haplotypes, although several "framework" genes are found in all haplotypes (KIR3DL3, KIR3DP1, KIR3DL4, KIR3DL2). The KIR proteins are classified by the number of extracellular immunoglobulin domains (2D or 3D) and by whether they have a long (L) or short (S) cytoplasmic domain. KIR proteins with the long cytoplasmic domain transduce inhibitory signals upon ligand binding via an immune tyrosine-based inhibitory motif (ITIM), while KIR proteins with the short cytoplasmic domain lack the ITIM motif and instead associate with the TYRO protein tyrosine kinase binding protein to transduce activating signals. The ligands for several KIR proteins are subsets of HLA class I molecules; thus, KIR proteins are thought to play an important role in regulation of the immune response. [provided by RefSeq, Jul 2008] (NCBI Entrez Gene Database, 3811)

Genes (12):
- HLA-A (major histocompatibility complex, class I, A)
- KIR2DS4 (killer cell immunoglobulin like receptor, two Ig domains and short cytoplasmic tail 4 (gene/pseudogene))
- IL2 (interleukin 2)
- KIR3DS1 (killer cell immunoglobulin like receptor, three Ig domains and short cytoplasmic tail 1)
- KIR3DL1 (killer cell immunoglobulin like receptor, three Ig domains and long cytoplasmic tail 1)
- KIR2DL1 (killer cell immunoglobulin like receptor, two Ig domains and long cytoplasmic tail 1)
- HLA-DRB1 (major histocompatibility complex, class II, DR beta 1)
- PTPN11 (protein tyrosine phosphatase non-receptor type 11)
- HLA-B (major histocompatibility complex, class I, B)
- IL5 (interleukin 5)
- E2F1 (E2F transcription factor 1)
- KIR2DL3 (killer cell immunoglobulin like receptor, two Ig domains and long cytoplasmic tail 3)
